Prostate specific antigen (KLK3)
Therapeutic Target Database, clinical trial target

Gene: KLK3
Synonyms: Seminin; Semenogelase; Prostate-specific antigen; PSA; P-30 antigen; Kallikrein-3; Gamma-seminoprotein; APS
Class: Peptidase
EC number: EC 3.4.21.77
Function: Hydrolyzes semenogelin-1 thus leading to the liquefaction of the seminal coagulum.

Drugs by highest clinical status
Phase 3: PRX-302 (modulator); Rilimogene galvacirepvec (modulator); ProstaVac; Motexafin lutetium (modulator)
Phase 1/2: ADXS-PSA (modulator)
Phase 1: MVA-BN Breast (antagonist)
Investigative: PMID23692593C20 (inhibitor); VTT-201 (modulator); ProstaRex (modulator); Anti-PSA mabs
